Transcription factor: IKZF5 (IKAROS family zinc finger 5)
Species: Homo sapiens
Database: ChEA3 tissue library, other lower GI
Content: genes co-expressed with the factor in samples of this tissue

Co-expressed genes (300):
NAA50, MOB1B, IGIP, VN1R83P, LYSMD3, CALM2P2, ZBTB6, RP11-488L18.4, PAQR3, CTD-2331H12.5, AC069282.6, TBC1D15, DDX6, RP4-800G7.3, RAB5A, PURB, RP3-468K18.6, AC008746.5, UHMK1, NDFIP1, TRAM1, FAM199X, RANBP6, MYSM1, SPCS3,
CCNJ, GOLT1B, CTAGE7P, CDC50A, PIK3R1, CATSPERE, FMR1, CCDC117, ZBTB26, PPP1CB, VPS26A, USP9YP21, PRKAA1, CLK1, BBS10, PAIP1P1, FCF1P2, PCMTD2, TRIM60P18, STAM2, CDC42, MIS12, ACTR2, IPO7, RNF146,
C10orf88, GOLGA8J, PRPS1P2, OSTCP1, CTC-493P15.2, ZNF449, LIG4, UFM1, NUFIP2, CAPZA1, TRAPPC6B, TRAK2, ZBTB1, RP11-110I1.5, RRM2P3, CERT1, PAN3, ADSS2, PRPF39, RP11-397J20.1, CHIC1, YWHAZ, TTC14, ADAM10, NXT2,
PPTC7, CTD-2623N2.3, TRMT13, UBE2D1, CD46, POLI, DCAF17, RAD23B, FOXD4L5, SCOC, IMPG1, RP11-536L3.4, ZNF770, GMFB, ZMPSTE24, CBFB, LRRC39, ZBTB33, TAS2R20, TP53INP1, MICU2, EIF4EP1, RIMOC1, UBE2E1, TMX3,
RP13-210D15.8, ZXDB, LARP4, FAM76B, PCNP, CLDN12, GTF2H2C_2, ZFAND6, SOCS4, CGGBP1, CARNMT1, FBXO11, PPP2R5E, TIGD7, UBE2K, SYPL1, EXOC8, BMI1, SYNCRIP, CHORDC1, UBE2D3, GTF2A1, STXBP3, DDX3X, ELOCP19,
ITM2B, CH17-258A22.4, RWDD4, SAR1A, VAMP4, RP11-474D14.2, ETNK1, GNAI1, ARPP19, SLC66A3, ORMDL1, TRUB1, YAP1, SIRT1, C2CD5, ZNF25, TUBE1, SLC68A2P, RP11-242D8.2, LRRC70, ZNF326, PCMTD1, ZNF670, ZNF878, PRKAR1A,
PTPN11, ALG6, TAS2R6P, BMS1P16, RP11-526D8.11, FAM8A1, INSIG2, ZRANB2, PP2D1, MAP3K2, NOXRED1, RP11-517P14.7, OCLM, SNX16, RP11-562I5.1, ATAD1, MSANTD2, LONRF1, TMEM167A, CTD-2062F14.2, FBXL3, SGPP1, RP11-192M23.1, USPL1, ELK4,
CAPZA2, CCDC82, RP11-255H23.5, SFPQ, ZFAND5, TMED10, FGFR1OP2, PTPN12, RP11-537E18.1, AC087350.1, SLC33A1, ZHX1, MANEA, KLHL9, TMEM263, RP11-724O16.1, RCOR3, RCHY1, ZNF816-ZNF321P, LEPR, GNPDA2, RP11-326C3.16, MTND5P28, UBN2, MTATP6P26,
FHIP2A, AACSP1, CTD-2561J22.2, CTA-246H3.11, SLC38A2, YOD1, UBA5, TAF5, ATG4C, ZNF217, SLC25A36, CLDND1, RFXAP, MTND5P1, AC008914.1, ZNF182, DCD, CEPT1, RP11-365F18.6, FAR1, EMC2, TLCD4-RWDD3, HNRNPA3, RPL31P52, MBLAC2,
GPR174, ARF6, MOSPD2, YIPF6, HIPK3, UBA3, FASTKD3, ZDHHC17, MTND6P21, CNOT6, MIER1, SPMIP3, PAX6, CNEP1R1, RP11-258C19.4, RNF139, RP11-155G14.5, SLC19A2, DCUN1D4, ETAA1, TRMT1L, SMIM17, MBTD1, RBM45, ANKRD13C,
DIMT1, GABPA, CLK4, OGA, RP1-39G22.4, WDR26, PDCD6IP, TMED2, XBP1P1, RP11-82K18.2, SMIM13, RP11-562I5.2, FCHO2, JMY, TMEM123, ZNF655, EFCAB7, RP11-30L15.4, HSDL1, WDR5B, RBM18, MTX3, PRDM10, SINHCAF, RABGGTB,
ODR4, ZFP69, SEC63, RP11-463D19.2, RP3-382I10.7, SLC36A4, SLC25A46, CBR4, BIVM, ERVFRD-3, RP11-603J24.9, HNRNPH3, TRAPPC13, BIRC2, ZFP2, MARCHF5, PATE2, NAPB, RP11-814E24.3, RPE, TMED5, RP11-458F8.1, SLC35A5, ZC3H7A, RP11-521C10.1
